Organism: Danio rerio
Source: ZFIN single-gene phenotypes, by affected structure or process
Aspect: zebrafish anatomy

Genes whose perturbation gives this phenotype (3):
- ccdc57 (coiled-coil domain containing 57): (shape) ccdc57<ouc2034/ouc2034> ZDB-PUB-230303-42
- katnb1 (katanin regulatory subunit B1): (lacks all parts of type multi-ciliated epithelial cell) katnb1<mh102/mh102> ZDB-PUB-220920-11; (has fewer parts of type single ciliated epithelial cell) katnb1<mh102/mh102> ZDB-PUB-220920-11
- unm_zf628: (increased size) unm_zf628<zf628/zf628>; sj2Tg ZDB-PUB-141127-2

Phenotype: choroid plexus third ventricle
Choroid plexus that is part of the third ventricle.
Identifier: ZFA:0001444
Synonyms: diencephalic choroid plexus 
Parent terms: is a choroid plexus; part of third ventricle
